# rilp

Organism: Homo sapiens
Source: Harmonizome dataset GeneRIF Biological Term Annotations
Set type: biological term
Association: gene-biological term associations from literature-supported statements describing functions of genes
Measurement: association by literature curation

Rab interacting lysosomal protein. This gene encodes a lysosomal protein that interacts with RAB7, a small GTPase that controls transport to endocytic degradative compartments. Studies using mutant forms of the two proteins suggest that this protein represents a downstream effector for RAB7, and both proteins act together in the regulation of late endocytic traffic. A unique region of this protein has also been shown to be involved in the regulation of lysosomal morphology. [provided by RefSeq, Sep 2011] (NCBI Entrez Gene Database, 83547)

Genes (8):
RILP, HAP1, RAB34, RAB7A, DCTN1, ATP6V1G1, REST, HTT
